# mitogen-activated protein kinase kinase kinase binding

Organism: Canis lupus familiaris
Source: Gene Ontology annotations
Aspect: molecular function
Evidence codes: IBA biological aspect of ancestor; IEA electronic annotation

Binding to a mitogen-activated protein kinase kinase kinase, a protein that can phosphorylate a MAP kinase kinase.

Genes annotated directly (1):
- SASH1 (SAM and SH3 domain containing 1): enables, IBA; IEA

Genes annotated directly: enables, IEA (4):
- DAZAP2 (DAZ associated protein 2)
- MAP3K11 (mitogen-activated protein kinase kinase kinase 11)
- MAP4K2 (mitogen-activated protein kinase kinase kinase kinase 2)
- PPEF2 (protein phosphatase with EF-hand domain 2)

Identifier: GO:0031435
Synonyms: MAPKKK binding
Parent terms: is a protein kinase binding
